Compound: TSR-011
Species: Homo sapiens
Database: Probes & Drugs

Targets (9):
- MERTK (MER proto-oncogene, tyrosine kinase): inhibitor; biochemical pActivity 7.74
- LCK (LCK proto-oncogene, Src family tyrosine kinase): inhibitor; biochemical pActivity 7.55
- ALK (ALK receptor tyrosine kinase): inhibitor; biochemical pActivity 9.44
- AXL (AXL receptor tyrosine kinase): inhibitor; biochemical pActivity 7.54
- NTRK1 (neurotrophic receptor tyrosine kinase 1): biochemical pActivity 8.64
- FLT3 (fms related receptor tyrosine kinase 3): inhibitor; biochemical pActivity 7.38
- LTK (leukocyte receptor tyrosine kinase): inhibitor; biochemical pActivity 8.6
- IRAK1 (interleukin 1 receptor associated kinase 1): inhibitor; biochemical pActivity 8.24
- MAP4K2 (mitogen-activated protein kinase kinase kinase kinase 2): inhibitor; biochemical pActivity 7.96
